# thiosulfate transmembrane transporter activity

Organism: Escherichia coli K-12
Source: Gene Ontology annotations
Aspect: molecular function
Evidence codes: IMP mutant phenotype

Enables the transfer of thiosulfate ions, HS2O3(1-), from one side of a membrane to the other.

Genes annotated directly (1):
- tsuA (thiosulfate transporter): enables, IMP PMID:32923628

Further genes annotated to more specific terms (1):
cysA

Identifier: GO:0015117
Synonyms: thiosulphate transporter activity
Parent terms: is a sulfur compound transmembrane transporter activity
Child terms with annotated genes: ABC-type thiosulfate transporter activity (1)
